Organism: Homo sapiens
Source: Harmonizome dataset GeneRIF Biological Term Annotations
Set type: biological term
Association: gene-biological term associations from literature-supported statements describing functions of genes
Measurement: association by literature curation

Genes (408):
ABCB1, ABCB11, ABCC1, ABCG2, ABI1, ABL1, ACE, ACKR1, ACTN3, ACTN4, ACVRL1, ADA, AFP, AGER, AGT, AKAP3, AKT1, ALB, ALCAM, ALDH1A1, ALPL, AMACR, AMPD1, API5, APOE,
APP, AR, ARTN, ASNS, ASS1, ASXL1, ATAD2, ATOH1, AZGP1, BAALC, BAG1, BAG3, BAP1, BCL2, BCL6, BDNF, BGN, BIRC5, BMPR2, BRAF, BRCA1, BRCA2, C4B, CA9, CAPRIN1,
CARD8, CARTPT, CAV1, CBL, CCN1, CCN2, CCN3, CCND1, CCNE1, CCNG2, CCR10, CCR7, CD151, CD163, CD226, CD24, CD40LG, CD44, CD82, CD8A, CDH1, CDH3, CDK6, CDKN1A, CDKN1B,
CDKN2A, CDR2, CEACAM5, CEBPA, CEBPB, CFH, CFLAR, CFP, CFTR, CGA, CHAF1B, CHEK2, COMT, CPB2, CR1, CRLF2, CRP, CSF1R, CSF3R, CTAG1B, CTNNB1, CTTN, CUL1, CX3CL1, CX3CR1,
CXCL8, CXCR4, CYP19A1, CYP1B1, CYP2B6, CYP2C19, CYP2C8, CYP2D6, CYP2J2, CYP3A4, DAO, DCDC2, DCUN1D1, DICER1, DIO2, DNMT3A, DPP4, DRD2, DRD3, DSG1, DTNBP1, DUSP4, E2F4, E2F5, EDN1,
EFNA1, EFNA2, EGFR, EGLN2, EIF4E, EIF4EBP1, ELAVL1, EMSY, ENG, EPCAM, EPHX1, EPHX2, ERBB2, ERBB3, ERCC1, ESR1, ESR2, EVI5, EZH2, EZR, F11, FAAH, FAP, FAS, FGB,
FGF7, FGFR2, FHIT, FLT1, FLT3, FMR1, FOLH1, FOLR1, FOXC2, FOXP1, FOXP3, FSCN1, FSCN2, G6PC2, GATA2, GFAP, GNAS, GSK3B, GSTM1, GSTP1, GSTT1, HAMP, HDAC1, HDGF, HFE,
HGF, HIF1A, HLA-B, HLA-DPB1, HLA-G, HLTF, HNF4A, HOXB7, HP, HRAS, HSD17B2, HSPA4, HSPB1, HSPD1, HTR2A, ICAM1, IDH1, IDH2, IFN1@, IFNG, IFNL3, IGF1R, IGFBP2, IL10, IL13,
IL17F, IL18, IL1B, IL2RA, IL6, IL6R, IRF4, ITGA4, ITGA9, ITGB1, JAG1, KAT2B, KCNQ1, KDR, KEAP1, KIFC1, KIT, KRAS, KRT17, KRT19, KRT5, KRT75, LPA, LZTS1, MACC1,
MAP1LC3B, MAPT, MDM2, MECOM, MEG3, MET, MGMT, MICA, MIF, MIR101-1, MIR1246, MIR125A, MIR137, MIR17, MIR200B, MIR205, MIR20A, MIR214, MIR215, MIR224, MIR27A, MIR34A, MKI67, MLH1, MME,
MMP1, MMP2, MMP7, MMP9, MN1, MPO, MSH2, MSH6, MTHFR, MTOR, MUC1, MUC16, MUC5AC, MVP, MX1, MYB, MYBPC1, MYC, MYH7, NAT2, NCOA2, NCOA3, NECTIN4, NEFH, NFE2L2,
NFIB, NFKB1, NGFR, NKX2-1, NME1, NOD2, NOS3, NPHS1, NPHS2, NPM1, NPPB, NQO1, NR4A2, NRAS, NT5E, NTS, NUCLEOLIN, OPRM1, PARD3, PARK7, PARP1, PAX6, PCDH10, PCNA, PDGFRA,
PELP1, PFN2, PIK3CA, PIK3R1, PLA2G7, PLAU, PLCG1, PLK1, PMS2, PON1, POSTN, POU5F1, PPARG, PRKCI, PROCR, PROM1, PRPH2, PSMB5, PTEN, PTGS2, PTPN22, RABL6, RARB, RASSF1, RB1,
RELA, RET, RHOH, ROCK1, RPS19, RPS6KB1, RPS6KB2, RSF1, RUNX3, S100B, S100P, S1PR1, SDHB, SEM1, SETD2, SFTPA1, SFTPD, SH3PXD2A, SIPA1, SIRT1, SLC12A6, SLC16A1, SLC22A1, SLC29A1, SLC2A1,
SLC6A4, SLC7A7, SMAD1, SMAD2, SMAD4, SNAI2, SNRPN, SPOP, SPP1, STAT3, STAT4, STEAP1, SUMO4, TBX4, TCF7L2, TERT, TET2, TF, TFAM, TG, TGFB1, TGFBR2, THBD, TIMP1, TLR4,
TNF, TNFRSF10A, TNFRSF6B, TNNI3, TNNT2, TOP2A, TP53, TP53AIP1, TP53BP2, TP63, TPO, TRA2B, TRIM24, TRPC3, TTR, TWIST1, UBE3A, UCN, UCN2, ULK1, USP14, VDR, VEGFA, VTCN1, WFDC2,
WT1, XBP1, XDH, YWHAG, ZAP70, ZNF148, ZNF582, ZNF703

Gene set: worse
